ERBB4 signaling pathway
Danio rerio, Gene Ontology annotations

The series of molecular signals initiated by binding of a ligand to the tyrosine kinase receptor ERBB4 on the surface of a cell, and ending with the regulation of a downstream cellular process, e.g. transcription.

Identifier: GO:0038130
Synonyms: ERBB4 signalling pathway; HER4 signaling pathway; receptor tyrosine-protein kinase erbB-4 signaling pathway
Parent terms: is a ERBB signaling pathway
Aspect: biological process
Evidence codes: IBA biological aspect of ancestor; IEA electronic annotation

Genes annotated directly (2):
- nrg1 (neuregulin 1): involved in, IBA
- nrg3a (neuregulin 3a): involved in, IEA
